Organism: Sus scrofa
Source: Gene Ontology annotations
Aspect: biological process
Evidence codes: IBA biological aspect of ancestor; IEA electronic annotation

Genes annotated directly (3):
- NLRC5 (NLR family CARD domain containing 5): involved in, IBA; IEA
- PARP9 (poly(ADP-ribose) polymerase family member 9): involved in, IBA; IEA
- TXK (TXK tyrosine kinase): involved in, IEA

GO term: positive regulation of type II interferon-mediated signaling pathway
Any process that increases the rate, frequency or extent of an interferon-gamma-mediated signaling pathway.
Identifier: GO:0060335
Synonyms: positive regulation of immune interferon-mediated signaling pathway; positive regulation of interferon-gamma-mediated signalling pathway
Parent terms: is a positive regulation of cytokine-mediated signaling pathway; is a positive regulation of response to type II interferon; is a regulation of type II interferon-mediated signaling pathway
Regulates: positively regulates type II interferon-mediated signaling pathway
